ZBTB9 (zinc finger and BTB domain containing 9)
Homo sapiens, ChEA3 tissue library, adipose

Content: genes co-expressed with the factor in samples of this tissue

Co-expressed genes (300):
RAE1, MSL3B, CLP1, WRAP53, FKBPL, ILF2, TWNK, NUFIP1, HDGF, PHF23, WDR46, NIP7, TEX30, CCNE1, CHST10, PIGW, PRMT6, CCT6A, ZNF239, COPZ1, PREP, C9orf40, ZMYND19, YKT6, RAN,
RIC8A, ALG2, CCT8, REXO4, ZSWIM3, TOMM34, LYAR, MIS18A, THAP10, PGAM1, RRS1, PHF5A, TFB1M, CCT7, DPH2, TAF9, EIF5A, MAD2L1BP, EIF3I, XRCC6, CNOT11, CDK4, CDK7, STRAP, MANF,
STIP1, PIGU, NIPA2, CSTF2, SLC35A2, TCTN3, PSMD2, CCT3, LRRC42, EEF1E1, PARS2, FARSB, METTL13, PUS3, RPN2, TMEM177, SLC35B2, SLBP, WDR5, BLOC1S4, GLO1, CCDC71, PPIL1, LRRC59, ACTL6A,
POLR2C, GSPT2, PDIA6, PRPF19, RNF113A, DNAAF2, SHLD3, GEMIN7, PPP1R8, DPM2, SLC39A7, NXT1, YWHAQ, PTDSS1, ORC5, ENTR1, WDCP, UTP18, KCTD5, NOP2, DOLPP1, DCTD, ARF4, LSM2, HSBP1,
SMARCB1, CANT1, UBE2Z, EFTUD2, TBL2, MINPP1, CEP15, DSCC1, BZW2, SPINDOC, RTCB, CENPS, GON7, NTMT1, EID2, NKRF, TBCC, C4orf46, SUMF2, PTPA, EIF3B, MGME1, SIGMAR1, SNRPB, CFL1,
KARS1, NONO, RP9, FBXW9, CCT4, TPI1, APEX2, RPL26L1, CIAPIN1, PEX12, TM2D2, DYNLT2B, KTI12, CCT5, SURF4, RPP40, SNRPC, CDCA4, ZNF287, ADPRS, PPIA, CHAC2, PSMB5, RTL8B, TSPAN17,
CCT2, GTF2F2, PDE6D, CBX8, MED20, DPCD, FANCF, ALG1, SMYD5, AP1S1, CENPW, PSMA5, GOT2, HPRT1, SEC61A1, JPT1, KDELR2, GSS, UBQLN4, RPF1, KRT10-AS1, APTX, SZRD1, SNRNP40, ZBED8L,
NOL6, SEC13, BNIP1, ELK1, ATXN10, ZNF416, SWI5, MBLAC2, ERAL1, PAK1IP1, MRGBP, FUCA2, PSME3, TMEM185B, CLTA, SAE1, CCDC137, RTN4IP1, C14orf119, VSIG10L, UQCC4, RRAGA, PSMD3, SLC27A4, CHD1L,
MRPL15, PINX1, NAT14, ALKBH1, PDZD11, TBPL1, GTF2E1, C8orf48, FOXO3B, TIPRL, SET, SF3A3, PUF60, RUVBL1, MAP6D1, RABIF, TMED9, GMNN, AP2S1, TIMM22, HIRA, TSLIG3A, ERI3, KNSTRN, DDOST,
ITPA, PFN2, TRIAP1, SDF2, DOLK, IKBKE, SF3B4, TXNDC5, ZCCHC3, SPATA31H1, C1orf74, MRPL14, PSMC4, PSMA1, DENR, VPS25, COPS3, HMGN1, AP2M1, SMIM13, UBFD1, ENOPH1, CFAP119, TSR1, DSTNP2,
ZDHHC5, GRSF1, MYDGF, NHLRC1, SLC25A38, ZNF408, TEDC2, SNRPD3, RAB10, POLE3, URM1, DEGS1, NAT9, PPM1G, DPP3, MRM1, VDAC1, PRDX1, ALG3, MCRS1, BORA, ARF3, ST20, ELP6, FAF2,
DIABLO, METAP1, ERGIC1, LMAN2L, HMGB3, SRR, IMMT, POP7, MUL1, SARS1, JAGN1, PCNA, PDIA3, S100A16, YBEY, NAT1, DDX28, FKBP1B, MTERF3, DNAAF5, FASTKD3, TOR1A, NOP16, CFAP184, DBF4
